Gene group: Wnt enhanceosome (WNT-E)
Species: Drosophila melanogaster
Database: FlyBase gene groups
Identifier: FBgg0000895

Members (6):
- Ssdp (Sequence-specific single-stranded DNA-binding protein)
- lgs (legless)
- pan (pangolin)
- pygo (pygopus)
- Chi (Chip)
- arm (armadillo)
